Organism: Homo sapiens
Source: TFLink, small-scale evidence

Targets (1):
- BGLAP (bone gamma-carboxyglutamate protein): inferred by curator [TRRUST]; PMID 29087512, 9265625

Transcription factor: GTF2F1 (general transcription factor IIF subunit 1)
